Pafah1b2
Mus musculus, miEAA, NPInter mature

microRNAs (26):
mmu-miR-1956, mmu-miR-873a-5p, mmu-miR-7220-3p, mmu-miR-290a-3p, mmu-miR-93-3p, mmu-miR-292a-3p, mmu-miR-6370, mmu-miR-106a-5p, mmu-miR-878-3p, mmu-miR-20b-3p, mmu-miR-6383, mmu-miR-186-3p, mmu-miR-703, mmu-miR-665-3p, mmu-miR-106b-3p, mmu-miR-466i-3p, mmu-miR-20a-3p, mmu-miR-377-3p, mmu-miR-1933-3p, mmu-miR-295-3p, mmu-miR-3474, mmu-miR-669f-3p, mmu-miR-381-3p, mmu-miR-467a-3p, mmu-miR-142a-3p,
mmu-miR-17-3p
